Set: sister chromatid segregation (GO:0000819)
Species: Caenorhabditis elegans
Database: WormEnrichr library GO Biological Process AutoRIF
Set type: genes linked to the term through PubMed papers that mention both

Genes (42):
air-2, brc-1, brc-2, cdk-1, cls-2, coh-1, coh-3, coh-4, cya-1, cyb-1, cyb-2.1, cyb-2.2, cyb-3, dpy-28, emb-30, fzy-1, gsp-1, gsp-2, hcp-3, hcp-4, him-3, htp-3, hus-1, ify-1, lab-1,
lig-4, lin-5, lrr-1, mdf-1, mix-1, rad-51, rec-8, san-1, scc-1, scc-3, sep-1, sgo-1, smc-3, smc-4, wapl-1, xpf-1, zen-4
